PFOCR Pathways 2023
Organism: Homo sapiens
Source: Enrichr
Each entry lists genes read from a pathway figure of a published paper.

## PMC4545213 F4
Genes: PER3, PER2, PER1, CRY2, CRY1, FBXL3, CLOCK

## PMC4545518 F6
Genes: JAG1, HEY1, EOGT, HES1, RBPJ

## PMC4545821 F5
Genes: PLTP, UBC, MMP1, ILK, UCP1, ADA, MMP1A

## PMC4546439 F1
Genes: SMO, SUFU, PTCH1, GLI2, GLI1, GLI3

## PMC4546491 F2
Genes: SOX2, NTRK1, SALL4, DVL1, FGFR1, GNAS, FGF4

## PMC4546649 F6
Genes: PKD1, PKHD1, KIF12, HNF1B, CYS1, PKD2

## PMC6996500 F6
Genes: SGCB, MYL2, MYL3, IGF1, DMD

## PMC4546937 F2
Genes: IL4R, TGFB2, STUB1, IL13RA1, IL13RA2

## PMC4618389 F1
Genes: LBP, NOD1, NOD2, IRF7, CD14

## PMC4547588 F1
Genes: STAT1, STAT2, IRF9, TYK2, JAK1

## PMC6048953 F2
Genes: RHEB, AKT1, AKT2, TSC2, TSC1, FOXO1

## PMC4548197 F1
Genes: CASP9, BAD, BCL2, BAX, CASP3, BID, MDM2

## PMC4548225 F2
Genes: ZNRF3, GSK3B, APC, LRP6, LRP5, IQGAP1, LGR4

## PMC4549066 F1
Genes: PIM2, PTEN, JAK3, MTOR, FOXP3, IL2

## PMC4550685 F1
Genes: INSR, TG, STAT3, LPL, FAS, PDE3B, GC

## PMC4550785 F3
Genes: PRR5, ELF3, PRR7, SOS2, PRR9

## PMC4551213 F6
Genes: AR, SRC, TRPC6, PLCG1, TRPM4

## PMC7037737 F5
Genes: GSK3B, LDHA, APC, LRP6, LRP5, HIF1A

## PMC4551447 F1
Genes: BAP1, VHL, PTEN, TSC2, SETD2, SMARCA4

## PMC4553092 F1
Genes: LRP6, KREMEN2, KREMEN1, LRP5, LRP4, DKK1, LRP8

## PMC4553385 F2
Genes: CD86, IL10, APC, CD80, CTLA4

## PMC4553397 F1
Genes: PPARA, UCP3, FGF21, FGFR1, SIRT1, SOD2

## PMC2593565 F3
Genes: TLR2, MYD88, TLR9, LTA, EGFR

## PMC4554827 F3
Genes: SMAD3, SMAD2, DDX17, NCOA6, TAFAZZIN, SMAD1, CDC73

## PMC4556375 F5
Genes: CBS, PC, PCX, PRMT1, HMGCR, GNMT

## PMC4556939 F7
Genes: DUSP1, HAS2, STAR, GFPT2, CCK, AREG, EGFR, HK2

## PMC4557010 F7
Genes: TF, SRC, EGF, TRF, LIF, MTOR

## PMC5846707 F1
Genes: TF, BMPR2, SMAD4, LIMK1, TRF, DROSHA

## PMC4558313 F4
Genes: PC, CRTC2, PCX, TRPV4, ATF6, ATG7, MCU

## PMC4559511 F1
Genes: C5, C6, C7, C9, TCN1, C2, C3

## PMC4885545 F2
Genes: AR, GSK3B, PSAP, IRS1, FLT3, IGF1, MTOR, IGF1R

## PMC4142280 F4
Genes: SMAD3, SMAD2, CDH5, SMAD4, HEY1, CDH1

## PMC4561307 F8
Genes: SMAD3, SMAD2, SMAD5, SMAD4, SMAD1, FST, SMAD6

## PMC4562157 F5
Genes: ABR, COMP, ALAD, THRA, SRF, PGM2, XYLB

## PMC4562806 F1
Genes: APC, CD28, PTEN, MTOR, BATF

## PMC4562806 F2
Genes: IRF1, STAT3, STAT4, PTEN, NFATC1, EGFR

## PMC4562884 F1
Genes: VANGL2, APC, LRP6, LRP5, ROR2

## PMC4563160 F8
Genes: FASN, RPS6, MYC, LRP6, MTOR

## PMC4564008 F1
Genes: USP8, SMURF2, SMURF1, SUFU, CUL1, PTCH1

## PMC4564046 F1
Genes: NQO1, MAF, GCLC, KEAP1, CUL3, PRDX1, TXNRD1, GCLM

